Set: rna stabilization
Species: Homo sapiens
Database: Harmonizome dataset GO Biological Process Annotations 2015
Description: Prevention of degradation of RNA molecules. (Gene Ontology, GO_0043489)
Link: http://amigo.geneontology.org/amigo/term/GO:0043489
Set type: biological process

Genes (28):
YBX2, NOCT, MAPKAPK2, APOBEC1, YBX1, ELAVL1, YBX3, E2F1, DHX9, THRAP3, CIRBP, SLC11A1, DICER1, PABPC1, HNRNPU, AXIN2, PAIP1, IGF2BP1, ZFP36, HNRNPA0, TIRAP, SYNCRIP, MYD88, TARDBP, GDNF,
MAPK14, VIP, HNRNPC
